Organism: Homo sapiens
Source: Enrichr library Rummagene kinases
Set type: gene sets mined from supplementary tables of open-access papers
Resource: https://rummagene.com/

Genes (57):
- FGF2 (fibroblast growth factor 2)
- GJA1 (gap junction protein alpha 1)
- AP2B1 (adaptor related protein complex 2 subunit beta 1)
- HADHB (hydroxyacyl-CoA dehydrogenase trifunctional multienzyme complex subunit beta)
- STAT1 (signal transducer and activator of transcription 1)
- POLR1A (RNA polymerase I subunit A)
- HSPA5 (heat shock protein family A (Hsp70) member 5)
- MCM4 (minichromosome maintenance complex component 4)
- ARHGAP24 (Rho GTPase activating protein 24)
- CDK17 (cyclin dependent kinase 17)
- ARHGAP15 (Rho GTPase activating protein 15)
- SF3B1 (splicing factor 3b subunit 1)
- ADCY1 (adenylate cyclase 1)
- PRKCD (protein kinase C delta)
- HSP90AB1 (heat shock protein 90 alpha family class B member 1)
- ERBB2 (erb-b2 receptor tyrosine kinase 2)
- HSPA8 (heat shock protein family A (Hsp70) member 8)
- CSNK2A3 (casein kinase 2 alpha 3)
- YWHAQ (tyrosine 3-monooxygenase/tryptophan 5-monooxygenase activation protein theta)
- LYN (LYN proto-oncogene, Src family tyrosine kinase)
- MYBL2 (MYB proto-oncogene like 2)
- CREB1 (cAMP responsive element binding protein 1)
- MX1 (MX dynamin like GTPase 1)
- NDUFA7 (NADH:ubiquinone oxidoreductase subunit A7)
- CSNK2A1 (casein kinase 2 alpha 1)
- NCOR2 (nuclear receptor corepressor 2)
- CDK14 (cyclin dependent kinase 14)
- NDUFS3 (NADH:ubiquinone oxidoreductase core subunit S3)
- CCNA2 (cyclin A2)
- RAC3 (Rac family small GTPase 3)
- CCT7 (chaperonin containing TCP1 subunit 7)
- RHOJ (ras homolog family member J)
- HSP90AB3P (heat shock protein 90 alpha family class B member 3, pseudogene)
- RB1 (RB transcriptional corepressor 1)
- DDX50 (DExD-box helicase 50)
- SNRPD3 (small nuclear ribonucleoprotein D3 polypeptide)
- RPL35A (ribosomal protein L35a)
- XPO1 (exportin 1)
- ACSS3 (acyl-CoA synthetase short chain family member 3)
- CREM (cAMP responsive element modulator)
- SF3B6 (splicing factor 3b subunit 6)
- NDUFA8 (NADH:ubiquinone oxidoreductase subunit A8)
- NDUFA10 (NADH:ubiquinone oxidoreductase subunit A10)
- NDUFB9 (NADH:ubiquinone oxidoreductase subunit B9)
- ACTB (actin beta)
- SNRPE (small nuclear ribonucleoprotein polypeptide E)
- JUN (Jun proto-oncogene, AP-1 transcription factor subunit)
- KRR1 (KRR1 small subunit processome component)
- NDUFA2 (NADH:ubiquinone oxidoreductase subunit A2)
- TUBB1 (tubulin beta 1 class VI)
- HDAC2 (histone deacetylase 2)
- RPS27A (ribosomal protein S27a)
- MX2 (MX dynamin like GTPase 2)
- EGFR (epidermal growth factor receptor)
- NDUFB8 (NADH:ubiquinone oxidoreductase subunit B8)
- MRAS (muscle RAS oncogene homolog)
- DECR1 (2,4-dienoyl-CoA reductase 1)

Gene set: PMC6363629-12192 2018 954 MOESM5 ESM.xlsx-Heart-HS MAP3K14
Study: PMC6363629
